Organism: Homo sapiens
Source: GenCC gene-disease validity submissions

Genes (1):
- TOPORS (TOP1 binding arginine/serine rich protein, E3 ubiquitin ligase): strong (autosomal dominant, Labcorp Genetics (formerly Invitae)) PMID:17924349 PMID:18509552; strong (autosomal dominant, PanelApp Australia) PMID:17924349 PMID:18509552; definitive (autosomal dominant, G2P) PMID:17924349

Disease: retinitis pigmentosa 31
Identifier: MONDO:0012367
